Organism: Mus musculus
Source: Alliance of Genome Resources disease annotations
Evidence codes: IEA electronic annotation

Associated genes (1):
- Aimp2 (aminoacyl tRNA synthetase complex-interacting multifunctional protein 2): implicated via orthology, IEA based on AIMP2 (Hsa)

Disease: hypomyelinating leukodystrophy 17
A hypomyelinating leukodystrophy characterized by onset in early infancy of microcephaly and lack of overall development that has material basis in homozygous mutation in the AIMP2 gene on chromosome 7p22.
Identifier: DOID:0070404
Synonyms: HLD17
Parent terms: is a autosomal recessive disease; is a hypomyelinating leukodystrophy
